Organism: Homo sapiens
Source: Enrichr library BioPlex 2017
Set type: proteins that physically interact with the named protein or belong to its complex
Resource: http://bioplex.hms.harvard.edu/

Genes (11):
- BTBD9 (BTB domain containing 9)
- LRFN4 (leucine rich repeat and fibronectin type III domain containing 4)
- GDI1 (GDP dissociation inhibitor 1)
- CROT (carnitine O-octanoyltransferase)
- KCTD10 (potassium channel tetramerization domain containing 10)
- APPBP2 (amyloid beta precursor protein binding protein 2)
- USP28 (ubiquitin specific peptidase 28)
- UBB (ubiquitin B)
- KCTD13 (potassium channel tetramerization domain containing 13)
- RAD23B (RAD23 nucleotide excision repair protein B)
- TNFAIP1 (TNF alpha induced protein 1)

Set: USP25
